Organism: Homo sapiens
Source: ENCORI (starBase), predicted sites supported by Argonaute CLIP-seq

Targets (114):
PLAGL2, TET3, KRT8, EIF4A1, GET4, FBXL19, IGF1R, CLIP1, MAST4, LGALS3BP, CPNE2, KLF2, EAF1, GPATCH2L, SH2B3, DYRK1A, ZNF513, PPP2R5C, ETF1, CAMKK2, PDIA6, PRICKLE2, RRS1, CCND1, TUFT1,
SELENOK, PGAP3, LYN, AQP3, MBP, LRCH1, DEPTOR, WDR20, HIPK2, MMP15, CALM3, MEX3D, TGFB1, VCPKMT, TNPO2, SIAH2, MIMS2, NUP50, PIP5K1A, TSKU, CTSH, TMEM127, SUN1, ZNF91, WIPI1,
H1-0, USP25, PRELID3B, HEPACAM, NREP, GSTM3, PPP6C, FAM169A, EIF5B, GP1BB, POM121C, BCL10, ANKRD52, SH3PXD2B, KIF1B, LSM4, ELOVL5, RCN1, ZBTB7A, ZNF592, NFIX, GSE1, PRSS8, ARHGDIB, CKAP4,
SPRY4, STIMATE, CCNF, ZNF507, AMPD3, GRB10, STT3B, ZBTB5, KIAA2013, SENP3-EIF4A1, MIDN, DCAF6, RFLNB, EHD4, CAPZA1, NSD2, UROS, INSIG1, SMARCC1, SF1, AC000093.1, CCDC137, SLC44A2, FGFR3, PPP1R9B,
EHD2, GOSR2, SLC25A1, ACTN4, ILF3, ORMDL1, BCOR, PCMTD2, ACSL1, RABL6, ICMT, DENND5B, USP42, SYNE2

microRNA: hsa-miR-671-3p
